BONE MARROW STROMAL CELL
Homo sapiens, Enrichr library TISSUES Curated 2025

Set type: genes or proteins expressed in a tissue or cell type
Resource: https://tissues.jensenlab.org/Search

Genes (10):
UBL7, HMGN5, IL15RA, CAMK2N1, ADSS1, KIF18A, ZFYVE1, CHD9, CST9, TXNRD1
